amino sugar biosynthetic process
Saccharomyces cerevisiae S288C, Gene Ontology annotations

The chemical reactions and pathways resulting in the formation of any amino sugar, sugars containing an amino group in place of a hydroxyl group.

Identifier: GO:0046349
Synonyms: amino sugar anabolism; amino sugar biosynthesis; amino sugar formation; amino sugar synthesis; aminosaccharide biosynthesis; aminosaccharide biosynthetic process
Parent terms: is a amino sugar metabolic process; is a carbohydrate derivative biosynthetic process
Child terms with annotated genes: UDP-N-acetylglucosamine biosynthetic process (7); glucosamine-containing compound biosynthetic process (19)
Aspect: biological process
Evidence codes: IEA electronic annotation

Genes annotated directly (1):
- YMR085W (uncharacterized protein): involved in, IEA

Further genes annotated to more specific terms (22):
BCH1, BCH2, BMH1, BMH2, BNI4, BUD7, CHS1, CHS2, CHS3, CHS6, CHS7, CRZ1, GFA1, GLC7, GNA1, NGK1, PCM1, QRI1, SHC1, SKT5, YEA4, YMR084W
